transferase activity, transferring alkyl or aryl (other than methyl) groups
Canis lupus familiaris, Gene Ontology annotations

Catalysis of the transfer of an alkyl or aryl (but not methyl) group from one compound (donor) to another (acceptor).

Identifier: GO:0016765
Synonyms: transferase activity, transferring alkyl or aryl groups, other than methyl groups
Parent terms: is a transferase activity
Child terms with annotated genes: glutathione transferase activity (31); hydroxymethylbilane synthase activity (1); methionine adenosyltransferase activity (2); prenyltransferase activity (17); spermidine synthase activity (1); alkylglycerone-phosphate synthase activity (1); corrinoid adenosyltransferase activity (1); tRNA-uridine aminocarboxypropyltransferase activity (3); spermine synthase activity (4); deoxyhypusine synthase activity (1); N-acylneuraminate-9-phosphate synthase activity (1); tRNA dimethylallyltransferase activity (1); 2-(3-amino-3-carboxypropyl)histidine synthase activity (2); rRNA small subunit aminocarboxypropyltransferase activity (1)
Aspect: molecular function
Evidence codes: IEA electronic annotation

Genes annotated directly: enables, IEA (8):
MMAB, DHDDS, UBIAD1, FDPS, COQ2, FDFT1, NUS1, COX10

Further genes annotated to more specific terms (59):
A0A8I3MNN2 A0A8I3MQV8 A0A8I3NVY6 A0A8I3NZE4 A0A8I3NZF8 A0A8I3P1T6 A0A8I3P4K2 A0A8I3P8V9 A0A8I3PL19 A0A8I3PNA7 A0A8I3QGQ6 A0A8I3RV63 A0A8I3RX35 A0A8I3S269 A0A8I3S4W3 AGPS ALOX5AP DHPS DPH2 DTWD1 DTWD2 FNTB GGPS1 GSTA4 GSTK1
GSTM3 GSTO1 GSTO2 GSTP1 GSTZ1 HMBS HPGDS LANCL1 LOC100856518 LOC119867218 LOC474938 LOC476006 LOC479912 LOC481841 LOC610304 LTC4S MAT1A MAT2A MGST1 MGST2 MGST3 NANS OVCA2 PDSS1 PDSS2
PGGT1B PTAR1 PTGES RABGGTA RABGGTB SMS SRM TRIT1 TSR3
